Organism: Homo sapiens
Source: miEAA, NPInter mature

microRNAs (11):
hsa-miR-329-3p, hsa-miR-1271-5p, hsa-miR-96-3p, hsa-miR-361-3p, hsa-miR-29c-3p, hsa-miR-362-3p, hsa-miR-140-3p, hsa-miR-483-3p, hsa-miR-212-3p, hsa-miR-29b-2-5p, hsa-miR-29a-3p

microRNA set: TMEM178B
